# plasmacytoid dendritic cell activation

Organism: Rattus norvegicus
Source: Gene Ontology annotations
Aspect: biological process
Evidence codes: IEA electronic annotation; ISO sequence orthology; ISS sequence or structural similarity

A change in the morphology or behavior of a plasmacytoid dendritic cell resulting from exposure to an activating factor such as a cellular or soluble ligand.

Genes annotated directly (2):
- Hmgb1 (high mobility group box 1): involved in, ISO
- Lag3 (lymphocyte activating 3): involved in, ISS; IEA; ISO

Further genes annotated to more specific terms (2):
Irf8, Slamf9

Identifier: GO:0002270
Parent terms: is a leukocyte activation
Child terms with annotated genes: plasmacytoid dendritic cell differentiation (2)
